Organism: Mus musculus
Source: miEAA, GO Annotations indirect mature

microRNAs (212):
mmu-miR-669f-3p, mmu-miR-3470a, mmu-miR-3089-5p, mmu-miR-541-5p, mmu-miR-687, mmu-miR-3110-5p, mmu-miR-669a-3-3p, mmu-miR-344e-3p, mmu-miR-3068-5p, mmu-miR-467g, mmu-miR-3097-5p, mmu-miR-188-5p, mmu-miR-320-3p, mmu-miR-3105-5p, mmu-miR-1907, mmu-miR-139-5p, mmu-miR-467f, mmu-miR-669a-3p, mmu-miR-539-5p, mmu-miR-532-3p, mmu-miR-199a-5p, mmu-miR-149-5p, mmu-miR-24-3p, mmu-miR-29b-3p, mmu-miR-466n-3p,
mmu-miR-10b-5p, mmu-miR-34b-5p, mmu-miR-3084-3p, mmu-miR-23b-3p, mmu-miR-3065-5p, mmu-let-7a-5p, mmu-miR-497a-5p, mmu-miR-758-3p, mmu-miR-5098, mmu-miR-1188-5p, mmu-miR-1943-5p, mmu-miR-742-3p, mmu-miR-103-3p, mmu-miR-297b-3p, mmu-miR-3102-5p, mmu-miR-181a-5p, mmu-miR-16-5p, mmu-miR-3082-5p, mmu-miR-210-5p, mmu-miR-674-5p, mmu-miR-466l-3p, mmu-miR-151-5p, mmu-miR-3473a, mmu-miR-344c-3p, mmu-miR-125b-5p,
mmu-miR-10a-5p, mmu-miR-873a-5p, mmu-miR-1195, mmu-miR-135a-5p, mmu-miR-298-5p, mmu-miR-804, mmu-miR-1896, mmu-miR-190a-5p, mmu-miR-1948-3p, mmu-miR-182-3p, mmu-miR-3087-3p, mmu-miR-146b-5p, mmu-let-7d-5p, mmu-miR-455-5p, mmu-miR-129-5p, mmu-miR-186-5p, mmu-miR-96-3p, mmu-miR-762, mmu-miR-34a-5p, mmu-miR-363-5p, mmu-miR-335-5p, mmu-miR-124-3p, mmu-miR-125a-3p, mmu-miR-3075-5p, mmu-miR-19b-3p,
mmu-miR-1199-5p, mmu-miR-200b-3p, mmu-miR-494-3p, mmu-miR-425-5p, mmu-miR-3106-5p, mmu-miR-741-3p, mmu-miR-5125, mmu-miR-466d-3p, mmu-miR-875-5p, mmu-miR-466k, mmu-miR-1968-5p, mmu-miR-17-5p, mmu-miR-451a, mmu-let-7f-5p, mmu-miR-155-5p, mmu-miR-450b-5p, mmu-miR-495-3p, mmu-miR-195a-5p, mmu-miR-1906, mmu-miR-590-3p, mmu-miR-324-3p, mmu-let-7c-5p, mmu-miR-1a-3p, mmu-miR-671-5p, mmu-miR-340-5p,
mmu-miR-29a-3p, mmu-miR-344d-3p, mmu-miR-882, mmu-miR-470-5p, mmu-miR-466d-5p, mmu-let-7b-5p, mmu-miR-223-3p, mmu-miR-342-3p, mmu-miR-185-5p, mmu-miR-501-5p, mmu-miR-344-3p, mmu-miR-466i-5p, mmu-miR-546, mmu-miR-338-3p, mmu-miR-432, mmu-miR-7a-5p, mmu-miR-669c-3p, mmu-miR-3074-1-3p, mmu-miR-1192, mmu-miR-3076-3p, mmu-miR-136-5p, mmu-miR-30e-5p, mmu-miR-133a-3p, mmu-miR-466o-3p, mmu-miR-370-3p,
mmu-miR-217-5p, mmu-miR-466q, mmu-miR-221-3p, mmu-miR-3061-3p, mmu-miR-1894-5p, mmu-miR-3473c, mmu-miR-297a-5p, mmu-miR-466f-3p, mmu-miR-362-3p, mmu-miR-669m-3p, mmu-miR-669o-3p, mmu-miR-132-3p, mmu-miR-1224-5p, mmu-miR-582-3p, mmu-miR-15a-5p, mmu-miR-15b-5p, mmu-miR-666-3p, mmu-miR-883b-5p, mmu-miR-503-5p, mmu-miR-496a-3p, mmu-miR-1931, mmu-miR-335-3p, mmu-miR-3078-5p, mmu-miR-410-3p, mmu-miR-329-3p,
mmu-miR-135b-5p, mmu-miR-709, mmu-miR-292a-5p, mmu-miR-1194, mmu-miR-138-5p, mmu-miR-99b-5p, mmu-miR-377-3p, mmu-miR-204-5p, mmu-miR-3473d, mmu-miR-122-5p, mmu-miR-27a-3p, mmu-miR-466i-3p, mmu-miR-3103-3p, mmu-miR-362-5p, mmu-miR-23a-3p, mmu-let-7g-5p, mmu-miR-5135, mmu-miR-3070-2-3p, mmu-miR-107-3p, mmu-miR-7b-5p, mmu-miR-706, mmu-miR-98-5p, mmu-miR-29c-3p, mmu-miR-3070-3p, mmu-miR-693-5p,
mmu-miR-301b-3p, mmu-miR-375-3p, mmu-miR-667-3p, mmu-miR-141-3p, mmu-miR-322-5p, mmu-miR-1950, mmu-miR-686, mmu-miR-200a-3p, mmu-miR-208a-5p, mmu-let-7i-5p, mmu-miR-466m-3p, mmu-miR-5110, mmu-miR-467a-5p, mmu-miR-382-5p, mmu-miR-466e-3p, mmu-miR-26a-5p, mmu-miR-717, mmu-miR-665-3p, mmu-miR-466l-5p, mmu-miR-3097-3p, mmu-miR-339-5p, mmu-miR-1961, mmu-miR-5101, mmu-miR-466a-3p, mmu-miR-211-5p,
mmu-miR-290a-5p, mmu-miR-511-3p, mmu-miR-344b-3p, mmu-miR-9-5p, mmu-miR-206-3p, mmu-let-7e-5p, mmu-miR-3471, mmu-miR-22-3p, mmu-miR-150-5p, mmu-miR-5127, mmu-miR-668-3p, mmu-miR-484

microRNA set: nuclear envelope (GO:0005635)
